HMOX1 (Homo sapiens): relations recorded in curated interaction databases

HMOX1 interacts with ADAM33 (IntAct/BioGRID) [PMID 28514442, 33961781]; ADGRE5 (IntAct/BioGRID) [PMID 28514442]; AGPAT1 (BioGRID) [PMID 33961781]; AKT1 (HPRD) [PMID 15581622]; AQP6 (IntAct/BioGRID) [PMID 32296183]; ARL13B (IntAct/BioGRID) [PMID 32296183]; ASL (IntAct/BioGRID) [PMID 21988832]; ATF2 (BIND) [PMID 15546613]; B3GAT3 (BioGRID) [PMID 33961781]; BLVRB (HPRD) [PMID 12626517]; BSCL2 (BioGRID) [PMID 33961781]; C1orf35 (BioGRID) [PMID 33961781]; C5AR2 (IntAct/BioGRID) [PMID 28514442, 33961781]; CASP8 (IntAct) [PMID 34591642]; CCDC47 (BioGRID) [PMID 35271311]; CCR1 (BioGRID) [PMID 33961781]; CD79A (IntAct/BioGRID) [PMID 32296183]; CDC20B (IntAct/BioGRID) [PMID 26186194, 28514442]; CDK15 (IntAct/BioGRID) [PMID 28514442, 33961781]; CERS3 (BioGRID) [PMID 33961781]; CHRNA9 (BioGRID) [PMID 26186194]; CHRNB2 (BioGRID) [PMID 33961781]; COQ9 (IntAct/BioGRID) [PMID 32296183]; CPLX4 (IntAct/BioGRID) [PMID 32296183]; CPSF1 (BioGRID) [PMID 21102410].
HMOX1 interacts with CRB3 (IntAct/BioGRID) [PMID 32296183]; CREB3 (IntAct/BioGRID) [PMID 21516116, 31515488]; CYB561 (IntAct/BioGRID) [PMID 32296183]; CYBRD1 (IntAct/BioGRID) [PMID 32296183]; DDX19B (IntAct/BioGRID) [PMID 26186194, 28514442]; DENND4A (BIND) [PMID 14980218]; DERL1 (IntAct/BioGRID) [PMID 22119785]; E2F1 (BIND) [PMID 11799066, 11799067]; E2F4 (BIND) [PMID 11799066, 11799067, 15525513, 15782160]; EDEM1 (BioGRID) [PMID 32423001]; ELAVL1 (BioGRID) [PMID 19322201]; ELOVL4 (IntAct/BioGRID) [PMID 32296183]; ELOVL5 (IntAct/BioGRID) [PMID 32296183]; ELOVL6 (IntAct/BioGRID) [PMID 32296183]; ERGIC3 (IntAct/BioGRID) [PMID 32296183]; ESR1 (BIND) [PMID 16009131]; FAM174A (IntAct/BioGRID) [PMID 32296183]; FAM209A (IntAct/BioGRID) [PMID 32296183]; FAM210B (IntAct/BioGRID) [PMID 32296183]; FOXA1 (BIND) [PMID 16009131]; FZR1 (BioGRID) [PMID 33306668]; GJA8 (BioGRID) [PMID 33961781]; GOT1 (BioGRID) [PMID 33961781]; GPR152 (IntAct/BioGRID) [PMID 32296183]; GPR17 (BioGRID) [PMID 33961781].
HMOX1 interacts with GUCY1A1 (BioGRID) [PMID 33961781]; H3-4 (BIND) [PMID 15680324]; HCN1 (BioGRID) [PMID 33961781]; HEATR6 (BIND) [PMID 16009131]; HLA-C (IntAct/BioGRID) [PMID 26186194, 28514442]; HPCAL1 (BioGRID) [PMID 33961781]; HSD17B1 (BioGRID) [PMID 33961781]; HSPA8 (BioGRID) [PMID 32687490]; JAGN1 (IntAct/BioGRID) [PMID 32296183]; JUN (BIND) [PMID 15546613]; KASH5 (BioGRID) [PMID 25416956]; KRAS (IntAct/BioGRID) [PMID 30194290]; LMNA (BioGRID) [PMID 24623722]; LPCAT2 (BioGRID) [PMID 33961781]; LRRC27 (IntAct/BioGRID) [PMID 28514442, 33961781]; MBNL1 (BioGRID) [PMID 33961781]; MSMO1 (IntAct/BioGRID) [PMID 32296183]; NCS1 (BioGRID) [PMID 33961781]; NFE2L2 (IntAct) [PMID 34591642]; NIPAL1 (BioGRID) [PMID 33961781]; NIPSNAP2 (BioGRID) [PMID 33961781]; NOS1 (HPRD) [PMID 11849436]; NPC1 (BioGRID) [PMID 33144569]; NRAS (IntAct/BioGRID) [PMID 30194290]; NRG1 (BioGRID) [PMID 26186194].
HMOX1 interacts with OR2A4 (BioGRID) [PMID 33961781]; PCDHAC2 (IntAct/BioGRID) [PMID 28514442, 33961781]; PDZK1IP1 (IntAct/BioGRID) [PMID 32296183]; PHF11 (BioGRID) [PMID 33961781]; PIGS (BioGRID) [PMID 33961781]; PIGT (BioGRID) [PMID 33961781]; PINK1 (BioGRID) [PMID 33961781]; PLPP4 (BioGRID) [PMID 33961781]; POLR2A (BIND) [PMID 15899964, 16009131]; POR (HPRD) [PMID 12626517]; POT1 (IntAct/BioGRID) [PMID 21044950]; PPP2R2B (BioGRID) [PMID 33961781]; PSMD2 (BioGRID/HPRD) [PMID 18544348]; PTDSS1 (BioGRID) [PMID 33961781]; PTDSS2 (BioGRID) [PMID 33961781]; PTGER4 (IntAct/BioGRID) [PMID 28298427]; RAMP3 (BioGRID) [PMID 33961781]; RBL2 (BIND) [PMID 15525513]; RELA (BIND) [PMID 14527995]; RNF115 (BioGRID) [PMID 33961781]; RNF181 (BioGRID) [PMID 26398855]; RNF4 (BioGRID) [PMID 29180619]; SARAF (BioGRID) [PMID 33961781]; SEC11C (IntAct/BioGRID) [PMID 32296183]; SIAH2 (BioGRID) [PMID 32042051].
HMOX1 interacts with SLC16A7 (IntAct/BioGRID) [PMID 32296183]; SLC37A4 (BioGRID) [PMID 33961781]; SLC39A8 (IntAct/BioGRID) [PMID 28514442, 33961781]; SMO (IntAct/BioGRID) [PMID 28298427]; SOX2 (BioGRID) [PMID 34732716]; SP1 (BIND) [PMID 14980218]; SQSTM1 (BioGRID) [PMID 31521246]; SRPRB (IntAct/BioGRID) [PMID 26186194, 28514442, 33961781]; SSBP2 (BioGRID) [PMID 33961781]; SSUH2 (BioGRID) [PMID 33961781]; STIM2 (IntAct/BioGRID) [PMID 28514442]; STX17 (BioGRID) [PMID 33961781]; STX1A (IntAct/BioGRID) [PMID 32296183]; SYVN1 (IntAct/BioGRID) [PMID 22119785]; TAF1 (BIND) [PMID 15899964]; TAP1 (BioGRID) [PMID 33961781]; TBC1D22B (IntAct/BioGRID) [PMID 28514442, 33961781]; TERF1 (IntAct/BioGRID) [PMID 21044950]; TEX264 (IntAct/BioGRID) [PMID 26186194, 28514442, 33961781]; TGOLN2 (BioGRID) [PMID 35696571]; TLCD4 (IntAct/BioGRID) [PMID 32296183]; TM4SF19 (IntAct/BioGRID) [PMID 32296183]; TMEM106A (BioGRID) [PMID 33961781]; TMEM14B (IntAct/BioGRID) [PMID 32296183]; TMIE (BioGRID) [PMID 32296183].
HMOX1 interacts with TNPO2 (BioGRID) [PMID 33961781]; TNS3 (IntAct) [PMID 31585087]; TP53 (BIND) [PMID 14980218]; TRIM63 (IntAct) [PMID 31391242]; TSPAN15 (BioGRID) [PMID 33961781]; TUT1 (BioGRID) [PMID 21102410]; UFD1 (BioGRID/HPRD) [PMID 18544348]; UGT8 (IntAct/BioGRID) [PMID 26186194, 28514442, 33961781]; UPK1A (BioGRID) [PMID 33961781]; USP7 (BioGRID) [PMID 35821281]; ZSCAN20 (BioGRID) [PMID 26186194].